NEDD8 activating enzyme activity
Mus musculus, Gene Ontology annotations

Catalysis of the initiation of the NEDD8 (RUB1) conjugation cascade.

Identifier: GO:0019781
Synonyms: RUB1 activating enzyme activity
Parent terms: is a ubiquitin-like modifier activating enzyme activity
Aspect: molecular function
Evidence codes: IBA biological aspect of ancestor; IDA direct assay; IEA electronic annotation; ISO sequence orthology; TAS traceable author statement

Genes annotated directly (2):
- Nae1 (NEDD8 activating enzyme E1 subunit 1): contributes to, IEA; ISO | enables, IEA
- Uba3 (ubiquitin-like modifier activating enzyme 3): contributes to, ISO | enables, TAS PMID:11696557; IDA PMID:19245792; IEA; IBA; 2 more
